Organism: Rattus norvegicus
Source: Rat Genome Database Pathway Ontology annotations
Evidence codes: IDA direct assay; IEA electronic annotation; IEP expression pattern; IMP mutant phenotype; ISO sequence orthology

Genes annotated directly (43):
- Acp2 (acid phosphatase 2, lysosomal): IDA PMID:18690537
- Atg10: ISO PMID:15325588; ISO PMID:20034776
- Atg12: IMP PMID:18059433; IEA from KEGG; ISO PMID:15325588; 1 more
- Atg13: ISO PMID:20034776
- Atg14: ISO PMID:20034776
- Atg16l1: ISO PMID:15325588; ISO PMID:20034776
- Atg16l2: ISO PMID:15325588; ISO PMID:20034776
- Atg3: IEP PMID:17110912; IEA from KEGG; ISO PMID:15325588; 1 more
- Atg4a: ISO PMID:15325588
- Atg4b: IEA from KEGG; ISO PMID:15325588
- Atg4c: IEA from KEGG; ISO PMID:15325588
- Atg4d: IEA from KEGG; ISO PMID:15325588
- Atg5: IMP PMID:18059433; IEA from KEGG; ISO PMID:20034776
- Atg7: IEP PMID:17665967; IEA from KEGG; ISO PMID:15325588; 1 more
- Atg9a: ISO PMID:20034776
- Atg9b: ISO PMID:20034776
- Becn1 (beclin 1): IMP PMID:16697404; IEA from KEGG; ISO PMID:15325588; 1 more
- Chmp2b (charged multivesicular body protein 2B): ISO PMID:19535733
- Chmp3 (charged multivesicular body protein 3): ISO PMID:19535733
- Gabarap (GABA type A receptor-associated protein): IEA from KEGG; ISO PMID:15325588; ISO PMID:20562859
- Gabarapl1 (GABA type A receptor associated protein like 1): IEA from KEGG; ISO PMID:20562859
- Gabarapl2 (GABA type A receptor associated protein like 2): IEA from KEGG; ISO PMID:15325588; ISO PMID:20562859
- Hgs (hepatocyte growth factor-regulated tyrosine kinase substrate): ISO PMID:19535733
- Lamp1 (lysosome associated membrane protein 1): IDA PMID:18690537; ISO PMID:20548331
- Lamp2 (lysosome associated membrane protein 2): ISO PMID:20548331
- Map1lc3a (microtubule-associated protein 1 light chain 3 alpha): IEP PMID:17665967; ISO PMID:15325588; ISO PMID:20562859
- Map1lc3b (microtubule-associated protein 1 light chain 3 beta): ISO PMID:15325588; ISO PMID:20562859
- Pik3c3 (phosphatidylinositol 3-kinase, catalytic subunit type 3): IEA from KEGG; ISO PMID:20034776
- Pik3r4 (phosphoinositide-3-kinase, regulatory subunit 4): IEA from KEGG; ISO PMID:20034776
- Rab11a (RAB11a, member RAS oncogene family): ISO PMID:20548331
- Rab33b (RAB33B, member RAS oncogene family): ISO PMID:20548331
- Rab5a (RAB5A, member RAS oncogene family): ISO PMID:20548331
- Rab7a (RAB7A, member RAS oncogene family): ISO PMID:20548331
- Rb1cc1 (RB1-inducible coiled-coil 1): ISO PMID:20034776
- Rubcn: ISO PMID:20034776
- Snf8 (SNF8 subunit of ESCRT-II): ISO PMID:19535733
- Tsg101 (tumor susceptibility 101): ISO PMID:19535733
- Ulk1: IEA from KEGG; ISO PMID:15325588; ISO PMID:20034776
- Ulk2: IEA from KEGG; ISO PMID:20034776
- Uvrag (UV radiation resistance associated): ISO PMID:20034776
- Vamp3 (vesicle-associated membrane protein 3): ISO PMID:20548331
- Vamp7 (vesicle-associated membrane protein 7): ISO PMID:20548331
- Vps4a (vacuolar protein sorting 4 homolog A): ISO PMID:19535733

Genes annotated directly: IEA from KEGG (11):
- Ifna1 (interferon, alpha 1)
- Ifna2 (interferon alpha 2)
- Ifna4 (interferon, alpha 4)
- Ifna4l1 (interferon, alpha 4 like 1)
- Ifna5 (interferon, alpha 5)
- Ifng (interferon gamma)
- Ins1 (insulin 1)
- Ins2 (insulin 2)
- Prkaa1 (protein kinase AMP-activated catalytic subunit alpha 1)
- Prkaa2 (protein kinase AMP-activated catalytic subunit alpha 2)
- Ulk3 (unc-51 like kinase 3)

Pathway: autophagy pathway
The autophagic pathway involves the sequestration of misfolded or long-lived proteins and of defective organelles within double membrane vesicles, and delivery of the cargo to lysosomes for degradation and recycling. It is also known as macroautophagy, or bulk autophagy.
Identifier: PW:0000278
Parent terms: is a cellular autophagy pathway
